Organism: Homo sapiens
Source: miEAA, miRBase Seed family mature

microRNAs (3):
hsa-miR-371b-5p, hsa-miR-373-5p, hsa-miR-616-5p

microRNA set: CUCAAAA
